Gene set: PMC6567456-13287 2019 1293 MOESM5 ESM.xls-DOWN-SYMBOL
Species: Homo sapiens
Database: Enrichr library Rummagene signatures
Study: PMC6567456
Set type: gene sets mined from supplementary tables of open-access papers
Resource: https://rummagene.com/

Labelled down (67):
ACSM3 AHI1 AMY1A AMY1B AMY1C AMY2A AMY2B ARHGAP4 ARRDC5 ATP5PB ATP6V0A1 CCDC91 CERK CLIP3 DCTN2 DENND6A DENND6B DPEP2 EEF2 EIF3A EIF3F EIF3L EIF4B GLTP HENMT1
HNRNPA0 HNRNPH1 HNRNPL HOXA9 IDNK ITM2A LFNG LTA4H LYZ MAP3K7CL MAP4K2 MFGE8 MXD4 MYO5C NIPSNAP1 NTPCR PBX3 PPOX QPRT RPL10A RPL22 RPL5 RPL7A SKAP1 SLC2A5
SLC44A2 SPHK2 SPOCK2 SPRY1 SRSF8 SUSD3 TAF15 TCTN1 THBS3 TMEM144 TRIM66 TSPAN33 UCP2 VSIR WBP1 XXYLT1 ZNF217
